Relations of Homo sapiens AQP1 in MSigDB transcription factor motif sets, through Pathway Commons

AQP1 has its expression controlled by GATA6; LEF1; MAZ; MEF2A; TBP; TCF3; VDR.